Disease: neurodevelopmental disorder with motor and language delay, ocular defects, and brain abnormalities
Species: Mus musculus
Database: Alliance of Genome Resources disease annotations
Description: An autosomal recessive intellectual developmental disorder that is characterized by the onset of features in infancy or early childhood and that has material basis in homozygous or compound heterozygous mutation in the INTS11 gene on chromosome 1p36.
Identifier: DOID:0081387
Synonyms: NEDMLOB
Parent terms: is a autosomal recessive intellectual developmental disorder
Evidence codes: IEA electronic annotation

Associated genes (1):
- Ints11 (integrator complex subunit 11): implicated via orthology, IEA based on INTS11 (Hsa), IntS11 (Dme)
